Organism: Rattus norvegicus
Source: Alliance of Genome Resources disease annotations
Evidence codes: IEA electronic annotation

Associated genes (1):
- C9 (complement C9): implicated via orthology, IEA based on C9 (Hsa)

Disease: complement component 9 deficiency
A complement deficiency that is characterized by recurrent bacterial infections, has material basis in mutation in the C9 gene.
Identifier: DOID:0060303
Synonyms: C9D; C9 deficiency
Parent terms: is a complement deficiency
